positive regulation of filamentous growth of a population of unicellular organisms in response to heat
Candida albicans SC5314, Gene Ontology annotations

Any process that activates or increases the frequency, rate or extent of filamentous growth of a population of unicellular organisms in response to heat.

Identifier: GO:1900433
Synonyms: up regulation of filamentous growth of a population of unicellular organisms in response to heat; up-regulation of filamentous growth of a population of unicellular organisms in response to heat; upregulation of filamentous growth of a population of unicellular organisms in response to heat
Parent terms: is a positive regulation of response to stimulus; is a positive regulation of filamentous growth of a population of unicellular organisms; is a regulation of filamentous growth of a population of unicellular organisms in response to heat
Regulates: positively regulates filamentous growth of a population of unicellular organisms in response to heat
Aspect: biological process
Evidence codes: IMP mutant phenotype

Genes annotated directly (6):
- CBK1 (serine/threonine protein kinase): acts upstream of or within, IMP PMID:11889116
- GPA2 (guanine nucleotide-binding protein subunit alpha): acts upstream of or within, IMP PMID:12477787
- HMS1 (Hms1p): acts upstream of or within, IMP PMID:22365851
- RAS1 (Ras family GTPase): acts upstream of or within, IMP PMID:21908593
- SNF5 (Snf5p): acts upstream of or within, IMP PMID:22359502
- SRV2 (adenylate cyclase-binding protein): acts upstream of or within, IMP PMID:19943905
